Organism: Mus musculus
Source: DoRothEA, low-confidence levels D and E
Confidence scale: A (highest, curated) to E (lowest, predicted from motifs or co-expression)

Confidence E, positive mode of regulation (371):
Inhba 4930522H14Rik Mak Asah2 Kcnu1 Mbnl2 Cpeb4 Palld Svopl Rnf10 Tes Ctsa Unc13c Ncam1 Pth Hp Dmd Ltbp1 Edar Atf7ip Nf1 Unc79 Rab11fip3 Gng4 Togaram2
Trappc14 Fmr1 Sppl3 Camsap1 Rgs6 Zfpm2 Satb2 Cyp2r1 Phkg1 Itga2 L3mbtl1 Smarcad1 Apln Cfap141 Grm8 Rbm33 Rcan3 Prr9 Nat3 Sorbs2 Clk3 Or5an1b Scn11a Fxn Slc30a7
Dnaja1 Naa20 Ptch1 Or5an1c Cdon Dpep2 Phip Cyb5r4 Prpf4b Serpinb6c Csf2 Gc Rangrf Tep1 Gk2 Nadsyn1 Cmtr1 Or8u8 Serpina11 Nr1h4 Mageb4 Optn Fxyd3 Arglu1 Or5an10
Dmbt1 Pcdhga2 Plxnb1 Micos10 Ints13 Anp32a Shoc1 Comp Mecom Abhd8 Hoxb6 Cdhr3 Lcp1 Odam Ewsr1 Mical3 Tceal1 Kmt5b Fmo1 Cep128 Or8k18 Hoxb7 Asic5 Heatr3 Slc6a2
Prl Syne2 Lrriq1 Trim34a Radil Zfp385b Zng1 Serpinb6d Kif26b Tmem132b Cers6 Hoxa4 Rnf128 Scn3b Agbl2 Utp23 Adtrp Gapt Pkdrej Bnc2 Hoxa6 Alkbh8 Coxfa4 Tbl1x Zfp266
Zp3 Dnah6 Pkn3 Ccl24 P2ry13 Dok6 Lipk Arhgdia Cryz Synpo Nat1 Hnrnph1 Or8k17 Atp2b4 Gosr1 Nr5a1 Frmd3 Ndrg1 Acss3 6430548M08Rik Plekhs1 Lipn Trpc5os Qtman Mrps11
Agxt Ppfibp2 Or51l1 Wdr5b Lypd6 Prr16 Tnik Gnas Borcs7 Gmppa Or2at4 Mtch2 Hfm1 Rpf2 Prex2 Med31 Ptpra Hoxb9 Akna Dock5 Itgbl1 Fgf5 Thg1l Csnk1g3 Arhgap6
Hoxd11 Lrr1 Med7 Tspan8 Snrnp35 Or8k21 Dyrk1a Or52b4 Cdh26 Tmem214 Armc8 Usp32 Extl2 Ccdc30 Akap13 Trim21 Ifit3b Ddx11 Ccdc14 Nadk2 Lck Clca4b Tinag Trmu Ahctf1
Taok3 Serpinb6b Rcn1 Spg11 Socs4 Samd13 Stx2 Hoxa3 Rpe65 Srpx Tubal3 Mamdc2 Lyzl4 Ppp2r1a Dmwd Mcts1 Gpr18 Hbb-y Mapk10 Ercc3 Dnah5 Notch3 Srp68 Slco1b2 Hoxb5
Emb Usp38 Ccdc146 Fkbp6 Gabra1 Ankrd1 Rnf43 Abcg1 Pcnx1 Rnasel Ccl19 Lrrc18 Nrbp1 Rhoj 1700024G13Rik Calb1 N4bp2l1 Gkap1 Aoah Cfap44 Trappc9 Arhgef28 Trim34b Clca4a Arl5b
Ankle2 Zfp202 Slc25a25 Prtg Stra6 Brip1 Fgf7 Abl2 Nisch Oscar Or5an1 Or5an9 Cntn4 Hoxb2 2610028H24Rik Tceanc2 Fam161b Osbp Cd3e Sertad4 Ints7 Meis2 Pom121 Lpin3 Erich1
Drd2 Angptl2 Pde11a Gtf2h4 Pih1d1 Wwp1 Cep350 Zfp280b Upk1b 1110032F04Rik Hoxb4 Ablim1 Hexim1 Ttc17 Sptssa Gp2 Orc3 Fgb Taf7l Mpped2 Ddo Amfr Ifit3 Med23 Tbc1d1
Insm1 Creb3l4 Or8k20 Rims1 Hs3st6 Peli1 Tie1 Lpar3 Pgk1 Hnf4a Serpini2 Lipi Nat2 Or10v1 Or8k16 Mgp Myh9 Serpinb6a Crtam Ttll4 Gorab Ppp1r12a Pde7a Nell2 Lyg2
Mtmr10 Vim Tbc1d2b Adam7 Tpst2 Map3k4 Tcf24 Aifm2 Cd86 Il1rn Isl1 Or5an11 Cpm Lrrc61 Serpinb6e Pde4d Taf7l2 Gng2 Hspa8 Shcbp1 Cd247 Ogdhl Scai Sucla2 Cnih4
Kdm5d Pkhd1 Cdkn2c Pus10 Spata31g1 Hoxa10 Fezf2 Elf2 Sntg1 Hs3st3a1 Cbx5 Yme1l1 2010003K11Rik Hmgn3 Serpinb7 Zfp532 Ccl11 Ccdc3 Grik5 Vwa3b Nfatc2

Transcription factor: Hoxb8 (homeobox B8)
